Organism: Danio rerio
Source: Alliance of Genome Resources disease annotations
Evidence codes: IEA electronic annotation

Associated genes (1):
- xrcc1 (X-ray repair complementing 1): implicated via orthology, IEA based on XRCC1 (Hsa)

Disease: autosomal recessive spinocerebellar ataxia 26
An autosomal recessive cerebellar ataxia that has material basis in compound heterozygous mutation in the XRCC1 gene on chromosome 19q13.
Identifier: DOID:0080260
Synonyms: SCAR26
Parent terms: is a autosomal recessive cerebellar ataxia
